# Cajal body

Organism: Schizosaccharomyces pombe
Source: Gene Ontology annotations
Aspect: cellular component
Evidence codes: IDA direct assay; IEA electronic annotation

A class of nuclear body, first seen after silver staining by Ramon y Cajal in 1903, enriched in small nuclear ribonucleoproteins, and certain general RNA polymerase II transcription factors; ultrastructurally, they appear as a tangle of coiled, electron-dense threads roughly 0.5 micrometers in diameter; involved in aspects of snRNP biogenesis; the protein coilin serves as a marker for Cajal bodies. Some argue that Cajal bodies are the sites for preassembly of transcriptosomes, unitary particles involved in transcription and processing of RNA.

Genes annotated directly (2):
- mug174 (coilin Mug174): located in, IDA PMID:38828770; IEA
- tgs1 (RNA methyltransferase Tgs1): located in, IDA PMID:38828770; IEA

Identifier: GO:0015030
Synonyms: coiled body
Parent terms: is a nuclear ribonucleoprotein granule
